kojic acid
Homo sapiens, DSigDB

Evidence: ChEMBL activity

Targets (2):
- TYR (tyrosinase)
- KDM4E (lysine demethylase 4E): Potency 25118.9 nM
